Organism: Homo sapiens
Source: ChIP-Atlas target genes
Method: ChIP-seq peaks within 1 kb of the transcription start site, averaged over public experiments; at most 1,000 genes are listed

Genes ranked by mean peak score (1000):
SMIM5, PLXNB1, METTL2A, NPAS4, TMPRSS4, PPP4R3B, XKR7, IQSEC3, PDE4DIP, C2CD4A, GSE1, HTR5A, DEF6, ETV4, PTCD1, CPSF4, MAD2L1BP, GTPBP2, GLRA1, SEMA3B, ARHGAP24, L1CAM, FBLN1, CELSR3, ZCCHC3,
MTRNR2L2, MTHFR, CLCN6, ARMC1, TRIM15, ART5, ZNF331, EPHA10, PKD1L2, SERPINB1, COQ5, C11orf52, RAB37, PHACTR4, PRICKLE3, CPLX2, FBXW7, S100A13, S100A1, ETV6, GPR146, ZMIZ1, ANPEP, AMOTL2, PCSK9,
VEGFD, SLC49A4, HSPBAP1, FAAP24, CEP89, RBMS1, METTL2B, TMEM37, BLOC1S5, PRKAR1A, SCRT1, BARHL1, SEPTIN9, DKK1, ELK4, NRGN, MAPK8IP2, POGLUT2, BIVM, PFN2, SRFBP1, TCIM, MTRNR2L8, ERAP1, RGMB,
IFITM2, PRRT1B, NFYC, SST, WFIKKN1, SSC4D, JADE1, DENND2B, ARMC5, ATP1A1, CCDC6, RAP2B, COMMD10, LPIN1, ANO3, FGFR2, INHBE, OTUD5, TTI2, WRAP53, TP53, GZF1, CYB5R4, IFITM3, PDLIM7,
FNTB, LHFPL5, UBA52, NDUFB3, HYCC2, SNRNP25, POLR3K, CDKAL1, MTSS2, SNAP25, YTHDF2, CHGB, SERPINF1, TMPRSS9, VAX2, NID1, RANBP2, MFN2, CHPT1, FBXL19, HPX, FAM120B, GALK2, COPS2, PTPN1,
AZIN1, STMN3, SLC23A1, SEMA3C, AGFG2, STAT3, RAB27B, NTSR2, FGA, RTEL1, MTA3, KCNG3, FRRS1, C17orf58, HES3, POGLUT3, UCK1, OGDHL, AFG2B, GATM, SLC12A5, LMAN1, SIX2, SLC39A1, CREB3L4,
SUFU, ACTR1A, CAST, PRMT5, TAF11, SCRT2, IRF9, CYB561, SLC39A3, GRM1, RANBP3, HPCA, CKMT1A, CHGA, LRP2BP, ANKRD37, NEK2, NPPB, AGT, FAM151B, VGF, ANK1, SLX1B, SLX1A, BOLA2B,
BOLA2, SULT1C2, SVOP, CKMT1B, ACVR1, TEDC1, NOP14, GRK4, BOLA2-SMG1P6, STX16, CWC25, TMBIM6, NDUFAF3, DALRD3, PTPRN, CCDC92B, WDR74, TNFRSF19, GNAL, PDE1C, NUAK1, OVOL2, NDUFAF5, ESF1, CFAP20,
RPS26, SLC33A2, H4C12, THUMPD1, TRIM35, PTK2B, YKT6, TM9SF4, ENO3, SLC43A1, GLI3, REST, CHRNB2, SLC35E1, NME1-NME2, NME1, MSH5, ANKRD1, DNAJC6, MMP24, GPR6, ARL8B, NACC1, DNAJB4, MRPL44,
GTF3C3, MDP1, SCGN, PLEKHM3, IL13RA1, PBK, ABCC6, TMEM181, TTC31, CCDC142, PPARGC1A, PLK3, ARFGEF2, TACO1, RPL27, DEPTOR, SEZ6, IPO4, CHRM4, ZNF263, PYGM, KANSL3, PGBD5, MPC2, DCAF6,
TRIP12, PNKD, FBXO36, DNAJC22, METTL25B, ISG20L2, AP3B2, LEF1, KCNK12, SLC7A6OS, PRMT7, GRM2, KCNH4, LRRC59, AKIRIN2, ELF3, CPZ, STUM, TMEM242, SFXN3, PDZD7, NCOA7, TMEM160, RTF2, GJA10,
VRK1, NRL, DCAF11, LAMTOR1, FRA10AC1, NUF2, TMEM101, MBIP, VWC2L, FHIP1A, GREB1, UNC80, NR2F6, TRIB1, PAK4, KCNH6, C19orf53, NRSN1, MARCHF4, GORASP2, EHD4, MED23, MFF, G6PC3, CDK5RAP1,
WASHC2C, FBXO11, SLC11A2, SCN1B, ARHGEF3, SCAMP5, H2AC16, UGT2B10, MINDY3, MNAT1, GALE, CHAC2, TPH2, SRRM3, MRM3, GLOD4, AAR2, SYBU, MOB4, LARGE2, RBM28, COPS7B, UBE2Z, POLR2J3, ACTN3,
MTF2, BCAS3, SNRPB, C17orf75, RPS7, TIMM22, TRMT61B, SCFD1, SAR1B, DOCK1, ZNF384, RPL37, TLR3, PSKH1, CUTA, RPS24, MMP23B, CNKSR3, SF3B6, FAM228B, SCG3, VPS25, SNRPB2, PIK3CD, LEMD3,
FAM227B, DTWD1, TNFRSF12A, SYNE4, H4C15, H4C14, ZCCHC8, NUP54, EIF2S1, ATP6V1D, SULT2A1, ATOSA, KDM3A, GADD45A, ZNF121, ATF7IP, TRIP4, HOMER3, DIS3L2, DCAF10, RFC1, HEATR5A, TM9SF1, DNM2, SMURF2,
PAXBP1, SOAT2, TVP23B, ANTXR1, PDE11A, LARP1, SMARCD2, NAV2, ADIPOR1, LDAH, TSPAN10, RBMX, NPLOC4, GDAP1L1, DUSP10, SNIP1, DYNC2LI1, SREBF1, DDX46, UGT2A3, C4B_2, C4B, SLC45A4, TRIM74, AKR1B10,
TMEM9, NR1H2, CSTF1, AURKA, WASHC5, NSMCE2, ZNF286A, USPL1, HMGB1, NCOA3, SNF8, PIK3R3, PNO1, CAND1, XKR9, MDC1, LACTB2, NDUFS3, KBTBD4, NUP153, PEX3, ADAT2, RRN3, SLC29A2, AP2M1,
KATNA1, METTL9, SSBP1, UBR7, NOL7, GON7, PKP4, DTD2, CXXC1, H4C3, FANCG, CCNL1, ANK3, TOX4, RAB2B, LONP1, CRH, CATSPERD, RBBP8NL, USP30, TAMM41, SREK1IP1, DSTYK, CWC27, INTS12,
GSTCD, TEFM, SMG8, H4C4, CORO2A, TOR3A, MEIS1, LAMTOR5, TIGD1, EIF4E2, SMARCAL1, ALG10B, POLR2E, HELZ, ACTN1, LRP10, TASP1, CRLS1, LRRC37A3, ATIC, HHIPL1, DAGLB, CCDC85C, CX3CL1, TMEM14B,
SNRPC, PDE4C, WDR36, BCL2L14, FUS, ZDHHC13, TINF2, GPR78, FGF23, MRPL45, TMEM186, PMM2, EXOSC2, RBM45, CCAR2, JAML, DUS2, DDX28, RPS6, USP32, ALS2, TMEM208, FBXL9P, TTBK2, AARS2,
PTPRS, NEURL2, CTSA, BAIAP2, ZNF219, NHLRC1, DPY19L4, TBC1D19, RBBP5, HS3ST2, ZNF721, ZNF460, PIGG, PLS1, CYSTM1, ABT1, SEC23A, APOB, NRSN2, FASTKD1, EXOC2, NBR1, DCP1A, RRM1, YARS1,
S100PBP, FAN1, DDX1, TMEM59L, SGPL1, STX18, MRPL21, IGHMBP2, MFAP3, FAM114A2, MRPL39, PPARD, HDAC2, MAP1LC3B, FBXO31, CPPED1, CCDC107, LOC110384692, GCNT2, FAM133B, CDIP1, C4A, SEC22B, ZNF473, VRK3,
RPL12, LRSAM1, DPP8, TMEM209, HNF4G, CHD8, KMT5A, ZNFX1, CDK18, FOXJ3, MRPS31, KRT19, SLC25A38, S100A8, CITED2, TSFM, DHRS4, KDM8, TOMM5, TATDN3, NSL1, NAGK, CA5A, SIRT4, FITM2,
GUF1, ADA, PSMD3, COPS8, DNAJC2, AP3S2, EIF4A3, TRIM37, RNASEH1, DUSP6, CLVS1, RAB11A, RAB5IF, ZNF484, HECTD1, ZNF549, AATF, RUSF1, CCDC59, CCNC, TMEM230, POLR3E, HUS1, MRPS18C, HELQ,
FIGN, SH3RF2, HP, KLF11, ZNF496, SLC36A4, MRPS23, ALG1, SNRPE, TOP3B, PDHB, NAGA, ABHD16A, ARL6IP1, HEXIM1, COASY, SH2D6, IFT52, RNMT, MIMS1, ASB6, PFDN4, NUFIP2, TTI1, RPRD1B,
SURF6, SCRN3, CIRSR, COG7, TRIP11, TMEM41A, POLDIP3, USF3, NEURL3, CTNNB1, BHLHE40, CBFA2T2, PPP2R1A, KCTD5, SPNS1, RBSN, MADD, GOSR1, USP9X, RABGEF1, POLR1H, AMACR, ZNF337, H2BC17, H2AC17,
ALDOA, DHX40, ARL14EP, AGMAT, RABGGTA, LSM5, DBI, C2orf76, AVL9, SPATA9, RNF125, RHOBTB3, SRRT, MMUT, CENPQ, ARTN, TRMU, KPNB1, KIFC3, DCLRE1C, SEC14L1, RAB11FIP2, ZNF292, SLC2A4, ORC2,
SCNM1, HEMK2, LYSMD1, NDUFB7, MRPL3, EFCAB14, DDX19A, ACTR3, XKR4, MRPL19, LONP2, ABCC11, GTF2H2, CAPS2, HMGA1, SULT1A4, SULT1A3, GPR158, OPRM1, TANK, MRPL24, MDK, ANKRD36C, TBL1X, LOC112694756,
ADPRS, PARL, NSRP1, TAF5, SLC26A1, OSGEP, APEX1, TRIM44, SSNA1, PKN2, NOC4L, DDX51, ANAPC2, RPL13A, IDI1, GSTO1, UQCC4, CENPA, BICDL1, CUL5, SHLD1, INO80B, PTPN4, WASHC3, SF3A3,
RWDD1, HIPK3, GTF2H2C, CRADD, TMEM179, REV3L, NDUFAF1, EEF2K, TRIM46, POLR2J, KRTCAP2, POLR2C, NUS1, NUP107, LRATD2, BDKRB2, BBS1, ZNF165, ZNG1E, RPL38, ZNF843, RPL9, PRDX1, LIAS, DNMT3A,
TRIAP1, RIF1, SHF, PAFAH2, HEXA, CSDE1, GINS1, ERLEC1, ASB3, PNPT1, GPATCH3, CCDC88A, SMARCA1, COMMD1, CCT4, GPT, TSLIG3B, MRPS15, GRIA2, FNBP4, MRPL55, JUNB, UNK, JRKL, CCDC82,
PSMF1, TRAPPC6B, RPL10A, GCNT3, TOB2, RBKS, KAT5, BABAM2, RPTOR, NUTM1, NOP10, ZNF546, SCAND1, MRPS16, COMMD2, CCDC97, UTP14C, EAPP, OPA1, DMAP1, VCP, MTIF2, STK25, SLC4A2, ACSL6,
TBL3, MRPL12, HIPK1, GMCL1, LOC730183, GDAP1, ENO1, LPAR6, DHX36, SLMAP, PPM1D, ZSCAN9, ZNF184, NAT10, EBAG9, H4C11, APOA2, FUT5, NSFL1C, BRF2, SPTLC1, PALB2, HRH3, ECPAS, DCTN5,
ZNF23, CNOT8, USP17L5, USP17L30, USP17L29, USP17L28, USP17L27, USP17L26, USP17L25, USP17L24, LMBR1L, IFT38, VPS33A, TRIM50, LAMP1, H4C5, EDC4, CCDC30, OSBPL7, MRPL58, MED7, DHRS2, RPL31, PKLR, GOLGA1,
SNX17, SLC7A11, KIF3B, EIF2B4, ZNG1C, SLC35A3, SLC25A21, HSP90AB1, SLX9, ATP6V1B2, NUDCD1, MIA2, IST1, ALDH3A1, TSG101, SACK1D, CCN2, STX8, NEU4, EXOSC9, CFAP52, VPS72, RPS15, TRAPPC8, SEC13,
TUBD1, RPS6KB1, RBM12, PMVK, CPNE1, COX16, ARSB, SLC24A1, RNF130, MRPL40, INTS14, ICE2, HIRA, ZC3H6, RNF139, BRMS1L, ZSCAN30, DFFA, CAMLG, RPS29, CNPY3, YTHDC1, STX4, RAD54L2, HBQ1,
WTAP, TCIRG1, SOS1, SOD2, ZNF225, USP34, SRP54, NFKBIA, KDM1A, CASP8, MRPL53, ID1, GTF2H2C_2, ZNF770, HTR3A, UCHL5, SPAG5, RO60, EFTUD2, DNAAF19, BMS1, ATRN, SFR1, RPS15A, PPP1R3D,
FAM217B, PSMA6, MST1, WDR24, REL, EEF1AKMT4-ECE2, EEF1AKMT4, DDX18, CYP27A1, APTX, ALG3, TTC32, PPM1H, TSN, HINT3, ALG10, SLC37A4, PPIL3, NIF3L1, NAA20, DAP, TUBGCP6, GOT2, UTS2B, SYP,
CCDC50, SGF29, ZBTB45, CUL7, MAGOHB, HSP90AA1, AK2, FRAS1, ZNF461, SLC44A1, LMO7, FAM234A, CALM1, C6, RND2, GDF5, DRD2, CEP250, NOP9, FAM13A, DHRS1, UNC13A, SPAST, SLC44A4, NDUFS7,
RPL28, MRPL1, ATL2, ZFP64, TRMT6, SLC22A10, MITD1, MCM8, GTF2A1, GCFC2, DRG2, TAB1, SECISBP2L, ATP5MC2, ZNF341, NMT1, IDH3B, DCAKD, CCDC117, HAPSTR1, ANKHD1-EIF4EBP3, ANKHD1, TRIM52, SLC1A5, PHF12

Factor: SIX4 (SIX homeobox 4)
